microRNA: gga-miR-6678-3p
Species: Gallus gallus
Database: miRDB v6.0
Method: targets predicted by MirTarget, scored from 50 to 100; a score above 80 is most likely real

Predicted targets, score 80 to 90 (20):
ANKRD61 ARHGAP40 BEND5 CASP8AP2 DDX3X E2F4 ELK4 FBN1 HSPH1 KNTC1 LOC101750112 NDUFB9 NR1H3 PAK3 PTS SBF2 SEPTIN8 STK17A TMEM242 ZRANB3

Predicted targets, score 90 to 100 (7):
IMPG1, LRRN4, MPP7, ONECUT2, PKIG, PRKCI, TRA2B

Transcript models since retired from RefSeq, score 80 or more (15):
XM_004948137 XM_004948138 XM_004948141 XM_015278297 XM_015278298 XM_015282061 XM_015286014 XM_015286383 XM_015286384 XM_015291663 XM_015296354 XM_015297488 XM_015297491 XM_015298297 XM_015298298
